# ZNF503-AS1

Organism: Homo sapiens
Source: Enrichr library lncHUB lncRNA Co-Expression
Set type: genes whose expression correlates most with the named gene across public RNA-seq samples
Resource: https://amp.pharm.mssm.edu/lnchub/

Genes (100):
- ABHD17C (abhydrolase domain containing 17C, depalmitoylase)
- ACSL5 (acyl-CoA synthetase long chain family member 5)
- ADAP1 (ArfGAP with dual PH domains 1)
- ANKRD40CL (ANKRD40 C-terminal like)
- ANKS4B (ankyrin repeat and sterile alpha motif domain containing 4B)
- ANO9 (anoctamin 9)
- ANXA11 (annexin A11)
- ARHGAP27 (Rho GTPase activating protein 27)
- ARHGEF16 (Rho guanine nucleotide exchange factor 16)
- ASCL2 (achaete-scute family bHLH transcription factor 2)
- ATP10B (ATPase phospholipid transporting 10B (putative))
- ATP2C2 (ATPase secretory pathway Ca2+ transporting 2)
- B3GNT3 (UDP-GlcNAc:betaGal beta-1,3-N-acetylglucosaminyltransferase 3)
- B3GNT8 (UDP-GlcNAc:betaGal beta-1,3-N-acetylglucosaminyltransferase 8)
- BCL2L14 (BCL2 like 14)
- BCL2L15 (BCL2 like 15)
- CDC42EP5 (CDC42 effector protein 5)
- CDH17 (cadherin 17)
- CDX1 (caudal type homeobox 1)
- CDX2 (caudal type homeobox 2)
- CEACAM5 (CEA cell adhesion molecule 5)
- CKMT1A (creatine kinase, mitochondrial 1A)
- CKMT1B (creatine kinase, mitochondrial 1B)
- CLDN4 (claudin 4)
- CLDN7 (claudin 7)
- CLIC1 (CLIC family member 1)
- COMTD1 (catechol-O-methyltransferase domain containing 1)
- COX19 (cytochrome c oxidase assembly factor COX19)
- COXFA4L3 (cytochrome c oxidase associated subunit FA4L3)
- DTX2 (deltex E3 ubiquitin ligase 2)
- EIF6 (eukaryotic translation initiation factor 6)
- ELF3 (E74 like ETS transcription factor 3)
- EPCAM (epithelial cell adhesion molecule)
- EPS8L3 (EPS8 signaling adaptor L3)
- ETHE1 (ETHE1 persulfide dioxygenase)
- ETS2 (ETS proto-oncogene 2, transcription factor)
- FAM3D (FAM3 metabolism regulating signaling molecule D)
- FERMT1 (FERM domain containing kindlin 1)
- FUT2 (fucosyltransferase 2 (H blood group))
- FUT3 (fucosyltransferase 3 (Lewis blood group))
- FUT5 (fucosyltransferase 5)
- GALE (UDP-galactose-4-epimerase)
- GALNT3 (polypeptide N-acetylgalactosaminyltransferase 3)
- GMDS (GDP-mannose 4,6-dehydratase)
- GPA33 (glycoprotein A33)
- GPR35 (G protein-coupled receptor 35)
- GUCY2C (guanylate cyclase 2C)
- HEPH (hephaestin)
- INAVA (innate immunity activator)
- KLF5 (KLF transcription factor 5)
- LGALS3 (galectin 3)
- LGALS4 (galectin 4)
- LHFPL5 (LHFPL tetraspan subfamily member 5)
- LLGL2 (LLGL scribble cell polarity complex component 2)
- LRATD1 (LRAT domain containing 1)
- MAPK13 (mitogen-activated protein kinase 13)
- MISP (mitotic spindle positioning)
- MST1R (macrophage stimulating 1 receptor)
- MUC13 (mucin 13, cell surface associated)
- MYH14 (myosin heavy chain 14)
- NDFIP2 (Nedd4 family interacting protein 2)
- NOX1 (NADPH oxidase 1)
- NOXO1 (NADPH oxidase organizer 1)
- PDSS1 (decaprenyl diphosphate synthase subunit 1)
- PHGR1 (proline, histidine and glycine rich 1)
- PLEKHG6 (pleckstrin homology and RhoGEF domain containing G6)
- PLS1 (plastin 1)
- POF1B (POF1B actin binding protein)
- PPA1 (inorganic pyrophosphatase 1)
- PPP1R14D (protein phosphatase 1 regulatory inhibitor subunit 14D)
- PRELID2 (PRELI domain containing 2)
- PRELID3B (PRELI domain containing 3B)
- PTK6 (protein tyrosine kinase 6)
- RAB25 (RAB25, member RAS oncogene family)
- RAB5IF (RAB5 interacting factor)
- RHBDL2 (rhomboid like 2)
- RNF43 (ring finger protein 43)
- SACK1E (scaffolding CK1 anchoring protein E)
- SLC26A6 (solute carrier family 26 member 6)
- SMAGP (small cell adhesion glycoprotein)
- SPACA4 (sperm acrosome associated 4)
- SPIRE2 (spire type actin nucleation factor 2)
- SRPK1 (SRSF protein kinase 1)
- ST14 (ST14 transmembrane serine protease matriptase)
- ST6GALNAC1 (ST6 N-acetylgalactosaminide alpha-2,6-sialyltransferase 1)
- STPG4 (sperm-tail PG-rich repeat containing 4)
- TGIF2-RAB5IF (TGIF2-RAB5IF readthrough)
- TMEM238L (transmembrane protein 238 like)
- TMEM45B (transmembrane protein 45B)
- TMEM54 (transmembrane protein 54)
- TOR4A (torsin family 4 member A)
- TRABD2A (TraB domain containing 2A)
- TRIM31 (tripartite motif containing 31)
- TSPAN8 (tetraspanin 8)
- TTC22 (tetratricopeptide repeat domain 22)
- UCHL3 (ubiquitin C-terminal hydrolase L3)
- VIL1 (villin 1)
- VPS26A (VPS26 retromer complex component A)
- XK (X-linked Kx blood group antigen, Kell and VPS13A binding protein)
- ZDHHC20 (zDHHC palmitoyltransferase 20)
